Cell type: Eos/basophils, Blood
Species: Homo sapiens
Database: singleCellBase
Papers: The myeloid type I interferon response to myocardial infarction begins in bone marrow and is regulated by Nrf2-activated macrophages
Tissue: Blood

Markers, PMID 32978242 (1):
- PF4 (platelet factor 4)
